Organism: Homo sapiens
Source: Enrichr library Rummagene kinases
Set type: gene sets mined from supplementary tables of open-access papers
Resource: https://rummagene.com/

Genes (77):
- SRC (SRC proto-oncogene, non-receptor tyrosine kinase)
- IDH2 (isocitrate dehydrogenase (NADP(+)) 2)
- TP53 (tumor protein p53)
- RB1 (RB transcriptional corepressor 1)
- ERBB2 (erb-b2 receptor tyrosine kinase 2)
- BRCA1 (BRCA1 DNA repair associated)
- EZH2 (enhancer of zeste 2 polycomb repressive complex 2 subunit)
- BRAF (B-Raf proto-oncogene, serine/threonine kinase)
- HRAS (HRas proto-oncogene, GTPase)
- GNAQ (G protein subunit alpha q)
- TSC1 (TSC complex subunit 1)
- MYCN (MYCN proto-oncogene, bHLH transcription factor)
- RNF43 (ring finger protein 43)
- STK11 (serine/threonine kinase 11)
- PIK3R1 (phosphoinositide-3-kinase regulatory subunit 1)
- MLH1 (mutL homolog 1)
- JAK2 (Janus kinase 2)
- CDK6 (cyclin dependent kinase 6)
- FGFR2 (fibroblast growth factor receptor 2)
- CTNNB1 (catenin beta 1)
- ATM (ATM serine/threonine kinase)
- BRCA2 (BRCA2 DNA repair associated)
- ERBB4 (erb-b2 receptor tyrosine kinase 4)
- IDH1 (isocitrate dehydrogenase (NADP(+)) 1)
- MET (MET proto-oncogene, receptor tyrosine kinase)
- NPM1 (nucleophosmin 1)
- PTPN11 (protein tyrosine phosphatase non-receptor type 11)
- NTRK3 (neurotrophic receptor tyrosine kinase 3)
- PIK3CA (phosphatidylinositol-4,5-bisphosphate 3-kinase catalytic subunit alpha)
- PDGFRA (platelet derived growth factor receptor alpha)
- PALB2 (partner and localizer of BRCA2)
- NTRK2 (neurotrophic receptor tyrosine kinase 2)
- GNAS (GNAS complex locus)
- EGFR (epidermal growth factor receptor)
- ALK (ALK receptor tyrosine kinase)
- JAK3 (Janus kinase 3)
- CDKN2A (cyclin dependent kinase inhibitor 2A)
- SMAD4 (SMAD family member 4)
- CCND2 (cyclin D2)
- NTRK1 (neurotrophic receptor tyrosine kinase 1)
- POLE (DNA polymerase epsilon, catalytic subunit)
- PTCH1 (patched 1)
- HNF1A (HNF1 homeobox A)
- CDH1 (cadherin 1)
- CCND3 (cyclin D3)
- POLD1 (DNA polymerase delta 1, catalytic subunit)
- DNMT3A (DNA methyltransferase 3 alpha)
- PTEN (phosphatase and tensin homolog)
- AR (androgen receptor)
- ABL1 (ABL proto-oncogene 1, non-receptor tyrosine kinase)
- MTOR (mechanistic target of rapamycin kinase)
- VHL (von Hippel-Lindau tumor suppressor)
- FBXW7 (F-box and WD repeat domain containing 7)
- CCND1 (cyclin D1)
- CSF1R (colony stimulating factor 1 receptor)
- MPL (MPL proto-oncogene, thrombopoietin receptor)
- SMO (smoothened, frizzled class receptor)
- SMARCB1 (SWI/SNF related BAF chromatin remodeling complex subunit B1)
- PIK3CB (phosphatidylinositol-4,5-bisphosphate 3-kinase catalytic subunit beta)
- ESR1 (estrogen receptor 1)
- KIT (KIT proto-oncogene, receptor tyrosine kinase)
- FLT3 (fms related receptor tyrosine kinase 3)
- KRAS (KRas proto-oncogene, GTPase)
- AKT1 (AKT serine/threonine kinase 1)
- NRAS (NRAS proto-oncogene, GTPase)
- ROS1 (ROS proto-oncogene 1, receptor tyrosine kinase)
- CDK4 (cyclin dependent kinase 4)
- GNA11 (G protein subunit alpha 11)
- TSC2 (TSC complex subunit 2)
- TERT (telomerase reverse transcriptase)
- APC (APC regulator of Wnt signaling pathway)
- CD274 (CD274 molecule)
- FGFR1 (fibroblast growth factor receptor 1)
- KDR (kinase insert domain receptor)
- FGFR3 (fibroblast growth factor receptor 3)
- MAP2K1 (mitogen-activated protein kinase kinase 1)
- RET (ret proto-oncogene)

Set: PMC9189831-jitc-2022-004688supp001.xlsx-S10-Supplemental Table S10 Genes Analyzed By TEC-Seq TEC
Study: PMC9189831
